GO term: actomyosin contractile ring assembly
Species: Aspergillus nidulans FGSC A4
Database: Gene Ontology annotations
Description: The process of assembly of a ring composed of actin, myosin, and associated proteins that will function in cytokinesis.
Identifier: GO:0000915
Synonyms: contractile ring assembly; cytokinesis, actomyosin contractile ring assembly
Parent terms: is a assembly of actomyosin apparatus involved in cytokinesis; is a actomyosin contractile ring organization
Child terms with annotated genes: mitotic actomyosin contractile ring assembly (8); actomyosin contractile ring assembly actin filament organization (2)
Aspect: biological process
Evidence codes: IMP mutant phenotype

Genes annotated directly (3):
- ANIA_00113 (protein bud3): acts upstream of or within, IMP PMID:20176976
- rhoC: acts upstream of or within, IMP PMID:20176976
- sepH: acts upstream of or within, IMP PMID:11679062

Further genes annotated to more specific terms (9):
- ANIA_11104 (WASP family protein)
- ANIA_09463 (putative Ras GTPase activating protein)
- ANIA_08831 (amphiphysin-like protein RVS161)
- sepA
- ANIA_07707 (alpha-actinin, sarcomeric (f-actin cross linking protein))
- pfy1 (profilin)
- ANIA_04963 (formin-binding protein HOF1)
- ANIA_06732 (putative cytokinesis EF-hand protein Cdc4)
- ANIA_04706 (type II myosin)
